# U2-type precatalytic spliceosome (GO:0071005)

Organism: Homo sapiens
Source: miEAA, GO Annotations indirect mature

microRNAs (797):
hsa-miR-432-5p, hsa-miR-3664-3p, hsa-miR-183-5p, hsa-miR-6865-5p, hsa-miR-6779-5p, hsa-miR-302c-3p, hsa-miR-23a-3p, hsa-miR-6089, hsa-miR-503-3p, hsa-miR-3155a, hsa-miR-520g-3p, hsa-miR-23b-5p, hsa-miR-8069, hsa-miR-4271, hsa-miR-4726-5p, hsa-miR-6130, hsa-miR-4632-3p, hsa-miR-6778-3p, hsa-miR-498-5p, hsa-miR-202-5p, hsa-miR-365a-5p, hsa-miR-3913-5p, hsa-miR-454-3p, hsa-miR-6780a-5p, hsa-miR-3135b,
hsa-miR-661, hsa-miR-376a-3p, hsa-miR-324-5p, hsa-miR-6791-3p, hsa-miR-4300, hsa-miR-7976, hsa-miR-769-3p, hsa-miR-520h, hsa-miR-4537, hsa-miR-4795-5p, hsa-miR-330-3p, hsa-miR-4318, hsa-miR-548b-5p, hsa-miR-6504-3p, hsa-miR-6837-5p, hsa-miR-4693-5p, hsa-miR-1295b-5p, hsa-miR-6783-3p, hsa-miR-548bb-3p, hsa-miR-1301-3p, hsa-miR-3667-3p, hsa-miR-372-3p, hsa-miR-6809-3p, hsa-miR-4438, hsa-miR-4640-5p,
hsa-miR-548q, hsa-miR-507, hsa-miR-877-3p, hsa-miR-1307-3p, hsa-miR-582-3p, hsa-miR-215-5p, hsa-miR-4269, hsa-miR-562, hsa-miR-578, hsa-miR-450b-5p, hsa-miR-3155b, hsa-miR-548z, hsa-miR-8083, hsa-miR-3190-5p, hsa-miR-449a, hsa-miR-3160-3p, hsa-miR-452-5p, hsa-miR-744-5p, hsa-miR-452-3p, hsa-miR-1295b-3p, hsa-miR-3174, hsa-miR-548w, hsa-miR-130a-3p, hsa-miR-450b-3p, hsa-miR-6893-5p,
hsa-miR-3975, hsa-miR-649, hsa-miR-6513-5p, hsa-miR-654-5p, hsa-miR-30c-1-3p, hsa-miR-6077, hsa-miR-6856-5p, hsa-miR-4772-3p, hsa-miR-4661-5p, hsa-miR-3199, hsa-miR-3187-5p, hsa-miR-335-3p, hsa-miR-4759, hsa-miR-675-5p, hsa-miR-5001-3p, hsa-miR-221-3p, hsa-miR-15b-5p, hsa-miR-455-3p, hsa-miR-219b-3p, hsa-miR-1343-3p, hsa-miR-7847-3p, hsa-miR-5186, hsa-miR-548ay-3p, hsa-miR-186-5p, hsa-miR-6771-3p,
hsa-miR-1233-3p, hsa-miR-4251, hsa-miR-5011-5p, hsa-miR-6507-3p, hsa-miR-3162-3p, hsa-miR-1260b, hsa-miR-539-5p, hsa-miR-7106-5p, hsa-miR-6836-3p, hsa-miR-652-3p, hsa-miR-130b-3p, hsa-miR-4679, hsa-miR-301b-3p, hsa-miR-3158-3p, hsa-miR-920, hsa-miR-548aj-5p, hsa-miR-548p, hsa-miR-5583-3p, hsa-miR-548b-3p, hsa-miR-5590-3p, hsa-miR-19a-5p, hsa-miR-526b-3p, hsa-miR-6747-3p, hsa-miR-921, hsa-let-7f-2-3p,
hsa-miR-548as-3p, hsa-miR-485-5p, hsa-miR-4496, hsa-miR-20a-5p, hsa-miR-3187-3p, hsa-miR-6849-3p, hsa-miR-192-5p, hsa-miR-6501-5p, hsa-miR-500a-3p, hsa-miR-1262, hsa-miR-4503, hsa-miR-2861, hsa-miR-6726-5p, hsa-miR-4516, hsa-miR-6742-3p, hsa-miR-4743-5p, hsa-miR-320c, hsa-miR-548ay-5p, hsa-miR-3650, hsa-miR-6743-3p, hsa-miR-449b-5p, hsa-miR-660-3p, hsa-miR-3665, hsa-miR-4525, hsa-miR-924,
hsa-miR-4799-5p, hsa-miR-4789-5p, hsa-miR-302d-3p, hsa-miR-6893-3p, hsa-miR-3613-3p, hsa-miR-5692c, hsa-miR-3184-5p, hsa-miR-5696, hsa-miR-6758-5p, hsa-let-7g-3p, hsa-miR-548ar-5p, hsa-miR-30a-5p, hsa-miR-7153-5p, hsa-miR-7111-5p, hsa-miR-5010-5p, hsa-miR-218-5p, hsa-miR-4684-5p, hsa-miR-634, hsa-miR-6858-3p, hsa-miR-4481, hsa-miR-6753-5p, hsa-miR-4999-5p, hsa-miR-302b-3p, hsa-miR-4482-5p, hsa-miR-7703,
hsa-miR-495-5p, hsa-miR-6886-3p, hsa-miR-4319, hsa-miR-433-3p, hsa-miR-4466, hsa-miR-505-5p, hsa-miR-548ae-5p, hsa-miR-5581-5p, hsa-miR-4756-5p, hsa-miR-558, hsa-miR-6815-3p, hsa-miR-4775, hsa-miR-331-3p, hsa-miR-6799-3p, hsa-miR-4433b-3p, hsa-miR-4282, hsa-miR-431-5p, hsa-let-7b-5p, hsa-miR-153-5p, hsa-miR-7151-3p, hsa-miR-502-5p, hsa-miR-548aq-5p, hsa-miR-1304-3p, hsa-miR-411-5p, hsa-miR-4275,
hsa-miR-146b-3p, hsa-miR-6127, hsa-miR-6789-3p, hsa-miR-1231, hsa-miR-940, hsa-miR-5589-5p, hsa-miR-4434, hsa-miR-1915-3p, hsa-miR-577, hsa-miR-1226-3p, hsa-miR-1910-3p, hsa-miR-9-5p, hsa-miR-4753-3p, hsa-miR-5692b, hsa-miR-197-3p, hsa-miR-612, hsa-miR-6823-5p, hsa-miR-6756-5p, hsa-miR-4252, hsa-miR-944, hsa-miR-3120-3p, hsa-miR-6814-5p, hsa-miR-625-5p, hsa-miR-25-3p, hsa-miR-30b-3p,
hsa-miR-3929, hsa-miR-3680-3p, hsa-miR-1267, hsa-miR-6829-3p, hsa-miR-509-5p, hsa-miR-4736, hsa-miR-676-5p, hsa-miR-3176, hsa-miR-4662a-5p, hsa-miR-6815-5p, hsa-miR-6876-5p, hsa-miR-4649-3p, hsa-miR-32-3p, hsa-miR-4646-5p, hsa-miR-664a-3p, hsa-miR-6506-5p, hsa-miR-1206, hsa-miR-6805-3p, hsa-miR-365b-5p, hsa-miR-675-3p, hsa-miR-181b-5p, hsa-miR-6516-5p, hsa-miR-4452, hsa-miR-4267, hsa-miR-7114-5p,
hsa-miR-4480, hsa-miR-155-5p, hsa-miR-4524a-5p, hsa-miR-642b-3p, hsa-miR-23a-5p, hsa-miR-4789-3p, hsa-miR-367-5p, hsa-miR-3622a-5p, hsa-miR-766-5p, hsa-miR-520e-3p, hsa-miR-1911-3p, hsa-miR-4279, hsa-miR-302a-5p, hsa-miR-764, hsa-miR-504-3p, hsa-miR-374b-5p, hsa-miR-301a-3p, hsa-miR-363-3p, hsa-miR-493-5p, hsa-miR-6774-5p, hsa-miR-19b-2-5p, hsa-miR-383-3p, hsa-miR-548ab, hsa-let-7c-5p, hsa-miR-4701-3p,
hsa-miR-4726-3p, hsa-miR-5582-3p, hsa-miR-4666a-5p, hsa-miR-6794-3p, hsa-miR-3691-3p, hsa-miR-148b-3p, hsa-miR-5691, hsa-miR-10a-5p, hsa-miR-6830-5p, hsa-miR-6778-5p, hsa-miR-939-3p, hsa-miR-4263, hsa-miR-6511a-5p, hsa-miR-3689b-3p, hsa-miR-548a-5p, hsa-miR-4659a-5p, hsa-miR-3672, hsa-miR-570-3p, hsa-miR-410-3p, hsa-miR-377-5p, hsa-miR-520d-3p, hsa-miR-4733-3p, hsa-miR-6780b-5p, hsa-miR-3714, hsa-miR-4723-3p,
hsa-miR-532-3p, hsa-miR-34a-5p, hsa-miR-509-3-5p, hsa-miR-6512-3p, hsa-miR-3910, hsa-miR-3163, hsa-miR-548y, hsa-miR-5590-5p, hsa-miR-337-3p, hsa-miR-4653-3p, hsa-miR-4457, hsa-miR-129-5p, hsa-miR-654-3p, hsa-miR-619-5p, hsa-miR-4518, hsa-miR-6832-3p, hsa-miR-4418, hsa-miR-802, hsa-miR-548c-3p, hsa-miR-6890-3p, hsa-miR-342-3p, hsa-miR-6727-3p, hsa-miR-6807-5p, hsa-miR-4739, hsa-miR-938,
hsa-miR-4699-5p, hsa-miR-4738-5p, hsa-miR-3652, hsa-miR-616-5p, hsa-miR-4284, hsa-miR-143-5p, hsa-miR-519a-3p, hsa-miR-548f-5p, hsa-miR-130b-5p, hsa-miR-103a-3p, hsa-miR-4659b-5p, hsa-miR-6731-5p, hsa-miR-6788-5p, hsa-miR-186-3p, hsa-miR-196a-5p, hsa-miR-8052, hsa-miR-6769b-5p, hsa-miR-4314, hsa-miR-23b-3p, hsa-miR-4456, hsa-miR-548d-3p, hsa-miR-1912-3p, hsa-miR-6808-5p, hsa-miR-122-3p, hsa-miR-196a-3p,
hsa-miR-423-5p, hsa-miR-6873-5p, hsa-miR-599, hsa-miR-4717-5p, hsa-miR-548bb-5p, hsa-miR-502-3p, hsa-miR-425-5p, hsa-miR-3614-3p, hsa-miR-4257, hsa-miR-874-3p, hsa-miR-6883-5p, hsa-miR-371a-5p, hsa-miR-326, hsa-miR-140-5p, hsa-miR-6882-3p, hsa-miR-3191-5p, hsa-miR-6749-5p, hsa-miR-376b-3p, hsa-miR-92a-3p, hsa-miR-27b-3p, hsa-miR-424-5p, hsa-miR-3130-5p, hsa-miR-16-5p, hsa-miR-30b-5p, hsa-miR-7702,
hsa-miR-454-5p, hsa-miR-451b, hsa-miR-4766-5p, hsa-miR-190a-3p, hsa-miR-504-5p, hsa-miR-4486, hsa-miR-4776-3p, hsa-miR-548n, hsa-miR-30c-2-3p, hsa-miR-1827, hsa-miR-4423-5p, hsa-miR-381-3p, hsa-miR-2053, hsa-miR-379-5p, hsa-miR-520d-5p, hsa-miR-744-3p, hsa-miR-204-3p, hsa-miR-576-5p, hsa-miR-15a-3p, hsa-miR-4680-3p, hsa-miR-6086, hsa-miR-4707-5p, hsa-miR-615-3p, hsa-miR-31-5p, hsa-miR-2052,
hsa-miR-8063, hsa-miR-149-3p, hsa-miR-4510, hsa-miR-4433a-3p, hsa-miR-5700, hsa-miR-583, hsa-miR-4768-5p, hsa-miR-127-5p, hsa-miR-8085, hsa-miR-421, hsa-miR-6856-3p, hsa-miR-655-5p, hsa-miR-6785-5p, hsa-miR-5194, hsa-miR-6739-5p, hsa-miR-7160-5p, hsa-miR-1249-5p, hsa-miR-3664-5p, hsa-miR-6792-5p, hsa-miR-548s, hsa-miR-4455, hsa-miR-4639-5p, hsa-miR-146a-5p, hsa-miR-548g-5p, hsa-miR-6769a-5p,
hsa-miR-646, hsa-miR-4718, hsa-miR-665, hsa-miR-5692a, hsa-miR-4476, hsa-miR-19b-1-5p, hsa-miR-125a-5p, hsa-miR-4676-5p, hsa-miR-4731-5p, hsa-miR-4470, hsa-miR-4268, hsa-miR-6750-3p, hsa-miR-4430, hsa-let-7a-5p, hsa-miR-6129, hsa-miR-106a-5p, hsa-miR-5698, hsa-miR-4680-5p, hsa-miR-370-3p, hsa-miR-1273h-5p, hsa-miR-6074, hsa-miR-4728-5p, hsa-miR-6838-5p, hsa-miR-541-3p, hsa-miR-4638-5p,
hsa-miR-6797-5p, hsa-miR-450a-1-3p, hsa-miR-589-5p, hsa-miR-3153, hsa-miR-590-3p, hsa-let-7a-2-3p, hsa-miR-330-5p, hsa-miR-6734-3p, hsa-miR-3202, hsa-miR-320d, hsa-miR-373-3p, hsa-miR-4485-5p, hsa-miR-6764-3p, hsa-miR-6736-3p, hsa-miR-5591-5p, hsa-miR-519b-3p, hsa-miR-19b-3p, hsa-miR-30a-3p, hsa-miR-3689a-3p, hsa-miR-642a-3p, hsa-miR-548at-3p, hsa-miR-324-3p, hsa-miR-4665-3p, hsa-miR-3926, hsa-miR-7154-5p,
hsa-miR-519d-3p, hsa-miR-651-5p, hsa-miR-4767, hsa-miR-548d-5p, hsa-miR-548aw, hsa-miR-4529-5p, hsa-miR-6787-3p, hsa-miR-548as-5p, hsa-miR-548o-3p, hsa-miR-338-5p, hsa-miR-125b-5p, hsa-miR-4447, hsa-miR-6728-5p, hsa-miR-10b-5p, hsa-miR-7977, hsa-miR-6729-5p, hsa-miR-7111-3p, hsa-miR-559, hsa-miR-4639-3p, hsa-miR-657, hsa-miR-4643, hsa-miR-6833-5p, hsa-miR-518c-5p, hsa-miR-194-3p, hsa-miR-4677-3p,
hsa-miR-6733-5p, hsa-miR-548am-5p, hsa-miR-4681, hsa-miR-3136-3p, hsa-miR-3675-3p, hsa-miR-503-5p, hsa-miR-519c-3p, hsa-miR-551b-5p, hsa-miR-4676-3p, hsa-miR-216b-5p, hsa-miR-138-2-3p, hsa-miR-4668-5p, hsa-miR-1238-5p, hsa-miR-500b-3p, hsa-miR-876-3p, hsa-miR-3179, hsa-miR-4740-3p, hsa-miR-4478, hsa-miR-4786-5p, hsa-miR-532-5p, hsa-miR-6766-5p, hsa-miR-6883-3p, hsa-miR-1275, hsa-miR-6783-5p, hsa-miR-4665-5p,
hsa-miR-4522, hsa-miR-1285-5p, hsa-miR-890, hsa-miR-3674, hsa-miR-4540, hsa-miR-4524b-5p, hsa-miR-5588-3p, hsa-miR-484, hsa-miR-1205, hsa-miR-6769b-3p, hsa-miR-222-3p, hsa-miR-4716-3p, hsa-miR-98-5p, hsa-miR-627-3p, hsa-miR-769-5p, hsa-miR-4432, hsa-miR-26b-5p, hsa-miR-488-3p, hsa-miR-6771-5p, hsa-miR-4768-3p, hsa-miR-4721, hsa-miR-6878-5p, hsa-miR-548o-5p, hsa-miR-7159-5p, hsa-miR-4723-5p,
hsa-miR-5196-5p, hsa-miR-548j-5p, hsa-miR-1285-3p, hsa-miR-99a-5p, hsa-miR-3192-5p, hsa-miR-608, hsa-miR-548ap-5p, hsa-miR-500a-5p, hsa-miR-548h-3p, hsa-miR-664b-3p, hsa-miR-4295, hsa-miR-545-3p, hsa-miR-548ak, hsa-miR-5697, hsa-miR-489-3p, hsa-miR-4663, hsa-miR-193a-3p, hsa-miR-6864-3p, hsa-miR-4666a-3p, hsa-miR-17-5p, hsa-miR-6824-3p, hsa-miR-320b, hsa-miR-34c-5p, hsa-miR-1914-3p, hsa-miR-6811-5p,
hsa-miR-4325, hsa-miR-5571-5p, hsa-miR-548h-5p, hsa-miR-4429, hsa-miR-19a-3p, hsa-miR-325, hsa-miR-1321, hsa-miR-6715b-5p, hsa-miR-650, hsa-miR-2276-3p, hsa-miR-4531, hsa-miR-6799-5p, hsa-miR-181a-2-3p, hsa-miR-3130-3p, hsa-miR-92b-3p, hsa-miR-548x-5p, hsa-miR-6133, hsa-miR-576-3p, hsa-miR-508-5p, hsa-miR-1247-3p, hsa-miR-3194-3p, hsa-miR-5197-5p, hsa-miR-6833-3p, hsa-miR-372-5p, hsa-miR-4747-5p,
hsa-miR-142-5p, hsa-miR-548ad-5p, hsa-miR-1-3p, hsa-miR-6844, hsa-miR-193b-3p, hsa-miR-6782-5p, hsa-miR-106b-5p, hsa-miR-579-3p, hsa-miR-6888-5p, hsa-miR-216a-5p, hsa-miR-520c-3p, hsa-miR-146b-5p, hsa-miR-1281, hsa-miR-506-3p, hsa-miR-6514-5p, hsa-miR-24-3p, hsa-miR-93-3p, hsa-miR-4650-5p, hsa-miR-1233-5p, hsa-miR-501-3p, hsa-miR-4685-5p, hsa-miR-3148, hsa-miR-128-3p, hsa-miR-4297, hsa-miR-4738-3p,
hsa-miR-1276, hsa-miR-5003-3p, hsa-miR-4258, hsa-miR-3122, hsa-miR-512-3p, hsa-miR-4428, hsa-miR-3189-3p, hsa-miR-6764-5p, hsa-miR-1468-3p, hsa-miR-4649-5p, hsa-miR-6887-3p, hsa-miR-6852-5p, hsa-miR-520a-3p, hsa-miR-4634, hsa-miR-20b-3p, hsa-miR-5693, hsa-miR-6124, hsa-miR-6720-5p, hsa-miR-151a-5p, hsa-miR-382-5p, hsa-miR-367-3p, hsa-miR-345-5p, hsa-miR-586, hsa-miR-137-3p, hsa-miR-320a-3p,
hsa-miR-497-5p, hsa-miR-6741-3p, hsa-miR-1296-5p, hsa-miR-20b-5p, hsa-miR-375-3p, hsa-miR-4722-3p, hsa-miR-6827-5p, hsa-miR-31-3p, hsa-miR-548e-5p, hsa-miR-643, hsa-miR-361-5p, hsa-miR-296-3p, hsa-miR-6840-3p, hsa-miR-7113-5p, hsa-miR-4324, hsa-miR-373-5p, hsa-miR-93-5p, hsa-miR-6511b-5p, hsa-miR-1225-3p, hsa-miR-6721-5p, hsa-miR-409-3p, hsa-miR-6752-3p, hsa-miR-892c-3p, hsa-miR-4651, hsa-miR-8080,
hsa-miR-4487, hsa-miR-548ac, hsa-miR-8064, hsa-miR-3689c, hsa-miR-4793-3p, hsa-miR-4722-5p, hsa-miR-6870-5p, hsa-miR-4696, hsa-miR-5089-5p, hsa-miR-195-5p, hsa-miR-6860, hsa-miR-374a-5p, hsa-miR-6735-3p, hsa-miR-1266-5p, hsa-miR-3922-3p, hsa-miR-887-5p, hsa-miR-548c-5p, hsa-miR-32-5p, hsa-miR-6763-3p, hsa-miR-6867-5p, hsa-let-7d-3p, hsa-miR-6884-5p, hsa-miR-371b-5p, hsa-miR-1972, hsa-miR-15a-5p,
hsa-miR-212-5p, hsa-miR-450a-5p, hsa-miR-3147, hsa-miR-8055, hsa-miR-183-3p, hsa-miR-760, hsa-miR-575, hsa-miR-302a-3p, hsa-miR-4422, hsa-miR-3666, hsa-miR-5189-5p, hsa-miR-548i, hsa-miR-1306-5p, hsa-miR-4699-3p, hsa-miR-4330, hsa-miR-490-3p, hsa-miR-302e, hsa-miR-5704, hsa-miR-4746-3p, hsa-let-7e-5p, hsa-miR-1277-5p, hsa-miR-6499-3p, hsa-miR-423-3p, hsa-miR-4758-5p, hsa-miR-182-5p,
hsa-miR-7-5p, hsa-miR-3192-3p, hsa-miR-149-5p, hsa-miR-557, hsa-miR-4762-3p, hsa-miR-766-3p, hsa-miR-4725-3p, hsa-miR-6090, hsa-miR-524-5p, hsa-miR-6895-5p, hsa-miR-6734-5p, hsa-miR-1185-2-3p, hsa-miR-3907, hsa-miR-4472, hsa-miR-3183, hsa-miR-4517, hsa-miR-1537-5p, hsa-miR-4635, hsa-miR-6746-5p, hsa-miR-505-3p, hsa-miR-4798-3p, hsa-miR-122-5p, hsa-miR-593-3p, hsa-miR-8485, hsa-miR-4294,
hsa-miR-424-3p, hsa-miR-889-3p, hsa-miR-670-3p, hsa-miR-4524b-3p, hsa-miR-150-5p, hsa-miR-124-3p, hsa-miR-323a-5p, hsa-miR-627-5p, hsa-miR-4698, hsa-miR-107, hsa-miR-145-3p, hsa-miR-3529-5p, hsa-miR-1976, hsa-miR-1303, hsa-miR-3911, hsa-miR-7849-3p, hsa-miR-4745-5p, hsa-miR-3165, hsa-miR-6794-5p, hsa-miR-548au-5p, hsa-miR-1908-3p, hsa-miR-4668-3p, hsa-miR-520b-3p, hsa-miR-4425, hsa-miR-6736-5p,
hsa-let-7f-5p, hsa-miR-877-5p, hsa-miR-18a-3p, hsa-miR-4720-3p, hsa-miR-4261, hsa-miR-1185-1-3p, hsa-miR-106a-3p, hsa-miR-3173-5p, hsa-miR-5587-3p, hsa-miR-7155-3p, hsa-miR-3190-3p, hsa-miR-219a-2-3p, hsa-miR-6738-5p, hsa-miR-100-5p, hsa-miR-6838-3p, hsa-miR-943, hsa-miR-3612, hsa-miR-2467-3p, hsa-miR-548au-3p, hsa-miR-340-5p, hsa-miR-5703, hsa-miR-5586-5p
